GOBP_CARDIAC_MUSCLE_CELL_MYOBLAST_DIFFERENTIATION
Homo sapiens, MSigDB 2026.2.Hs, GO biological process

cardiac muscle cell myoblast differentiation

Exact source: GO:0060379

Members (10):
- GREM1 (gremlin 1, DAN family BMP antagonist)
- MYOCD (myocardin)
- NOTCH1 (notch receptor 1)
- NRG1 (neuregulin 1)
- PRICKLE1 (prickle planar cell polarity protein 1)
- RBPJ (recombination signal binding protein for immunoglobulin kappa J region)
- REST (RE1 silencing transcription factor)
- SRF (serum response factor)
- TBX2 (T-box transcription factor 2)
- TBXT (T-box transcription factor T)
